negative regulation of regulatory ncRNA-mediated heterochromatin formation
Dictyostelium discoideum, Gene Ontology annotations

Any process that decreases the frequency, rate or extent of non-coding RNA-mediated heterochromatin formation.

Identifier: GO:0060906
Synonyms: negative regulation of ncRNA-mediated heterochromatin formation; negative regulation of RNAi-mediated heterochromatin assembly
Parent terms: is a regulation of regulatory ncRNA-mediated heterochromatin formation; is a negative regulation of heterochromatin formation; is a negative regulation of gene silencing by regulatory ncRNA
Regulates: negatively regulates regulatory ncRNA-mediated heterochromatin formation
Aspect: biological process
Evidence codes: IBA biological aspect of ancestor

Genes annotated directly (1):
- eriA (RNA exonuclease): involved in, IBA
